Organism: Saccharomyces cerevisiae S288C
Source: Gene Ontology annotations
Aspect: biological process
Evidence codes: IMP mutant phenotype

Genes annotated directly (1):
- TNA1 (Tna1p): involved in, IMP PMID:10869563

Further genes annotated to more specific terms (77):
ADY2, AGC1, AGP1, AQR1, ATG22, AVT1, AVT2, AVT3, AVT4, AVT5, AVT6, AVT7, BAP2, CAN1, CAT2, CTP1, DAL5, DIC1, DIP5, ERS1, FAA1, FAA2, FAA4, FAT1, FAT3,
FEN2, FPS1, FSF1, GAP1, GNP1, HEM25, HIP1, JEN1, MPC1, MPC2, MPC3, MRX20, MUP1, MUP3, NPR2, OAC1, ODC1, ODC2, ORT1, PEX11, PRY1, PRY2, PRY3, PUT4, PXA1,
PXA2, QDR2, QDR3, RCH1, RSB1, RTC2, SEO1, SFC1, SLY41, TAT1, TAT2, UGA4, VBA5, VHT1, VSB1, YAT1, YAT2, YBT1, YCT1, YHC3, YHM2, YIA6, YJL193W, YMC1, YMC2,
YPQ1, YPQ2

GO term: carboxylic acid transport
The directed movement of carboxylic acids into, out of or within a cell, or between cells, by means of some agent such as a transporter or pore. Carboxylic acids are organic acids containing one or more carboxyl (COOH) groups or anions (COO-).
Identifier: GO:0046942
Parent terms: is a organic acid transport
Child terms with annotated genes: sulfur amino acid transport (4); beta-alanine transport (1); dicarboxylic acid transport (12); tricarboxylic acid transport (3); monocarboxylic acid transport (33); sialic acid transport (1); aromatic amino acid transport (10); branched-chain amino acid transport (4); L-amino acid transport (31); gamma-aminobutyric acid transport (2); glycine transport (3); ornithine transport (3); phenylalanine transport (3); threonine transport (3); serine transport (6); carboxylic acid transmembrane transport (55)
